# GO0042474 middle ear morphogenesis

Organism: Mus musculus
Source: miEAA, miRWalk GO mature

microRNAs (11):
mmu-miR-30e-5p, mmu-miR-182-5p, mmu-let-7c-5p, mmu-miR-709, mmu-miR-29a-3p, mmu-miR-24-3p, mmu-miR-3960, mmu-miR-449a-5p, mmu-miR-29b-3p, mmu-miR-29c-3p, mmu-miR-451a
